Set: Anterior segment mesenchymal dysgenesis
Species: Homo sapiens
Database: Enrichr library Rare Diseases AutoRIF ARCHS4 Predictions
Set type: genes associated with a disease
Resource: https://amp.pharm.mssm.edu/geneshot/

Genes (200):
ABL1, ADAM33, ADAMTS2, ADAMTS7, ADGRA2, AEBP1, AKT1S1, ANGPTL2, ARHGEF17, ATN1, B4GALT2, BCAR1, BGN, BMP1, C1R, C1S, CALD1, CAVIN1, CCDC80, CCN2, CD151, CD248, CD276, CD81, CDC42BPB,
CDC42EP1, CDH11, CHPF, CHPF2, CKAP4, CNOT12, COL12A1, COL16A1, COL18A1, COL1A1, COL1A2, COL27A1, COL3A1, COL4A2, COL5A1, COL5A2, COL6A1, COL6A2, COL6A3, COPZ2, CREB3L1, CRIM1, CYB5R3, CYTH3, DAPK3,
DDR2, DENND2B, DMPK, DOCK6, DVL3, EFEMP2, EHD2, EMILIN1, ENG, EPAS1, ERF, EVC, EXT1, FAM20C, FBLN1, FBLN2, FBLN5, FBN1, FERMT2, FKBP10, FKBP9, FN1, FOXD1, FSTL1, GAS1,
GAS6, GLIS2, GPC1, HDLBP, HEG1, IGFBP4, IGFBP6, IGFBP7, INPPL1, ISLR, ITGA1, ITGA11, ITGB5, JCAD, KANK2, KDELR1, KIF1C, KIRREL1, LAMA4, LAMB1, LAMB2, LAMC1, LMNA, LOX, LOXL1,
LOXL2, LRP1, LRP5, LRRC32, LTBP1, LTBP2, LTBP3, LZTS2, MFGE8, MMP14, MMP2, MOCS1, MRC2, MRGPRF, MXRA7, MXRA8, MYL9, MYO1C, NAGLU, NBL1, NCOR2, NDST1, NFATC4, NFE2L1, NFIC,
NHERF2, NIBAN2, NID1, NID2, NOTCH3, NR2F2, NT5DC2, NTN4, NUCB1, P3H3, PAMR1, PARVA, PCOLCE, PDGFRB, PDLIM7, PLOD1, PLPP3, PLXNB2, PODN, POFUT2, PRRX1, PRRX2, PTK7, PXDC1, PXDN,
RAB11FIP3, RAB11FIP5, RCN3, RECK, RHBDF1, RRAS, RRBP1, SAMD4A, SASH1, SCAF1, SCARF2, SDF4, SEC61A1, SELENON, SERPINH1, SH3BP4, SH3PXD2A, SLC12A4, SLC39A13, SLC39A7, SLC4A2, SMTN, SNX33, SORBS3, SPARC,
SSC5D, STC2, SYDE1, TAGLN, TAOK2, TEAD1, TEAD3, TGFB1I1, TIMP2, TMEM184B, TNS2, TNS3, TPM2, TPM4, TRAM2, TRIOBP, TSPAN4, TSPAN9, TTYH3, TWIST2, VASN, ZCCHC24, ZNF469, ZNF503, ZNF703
